Organism: Homo sapiens
Source: Enrichr library Rummagene signatures
Set type: gene sets mined from supplementary tables of open-access papers
Resource: https://rummagene.com/

Labelled up (314):
MORN4, HELZ2, GUCD1, B3GAT1, MAGEA6, MMP8, ZNF365, AHNAK2, PFKFB4, WDR27, KIAA1671, VWA5A, VAMP1, BST2, MAPK12, CMAS, ARHGEF39, KRT81, BRSK1, HEMK2, FAM241A, COL9A3, PKNOX2, GMIP, MT2A,
FOSB, EFEMP1, ZNF704, CMKLR2, CENATAC, ADGRG2, NECTIN1, URB2, CSE1L, TXNRD2, ZNF267, PITPNC1, SLC16A3, XRCC6, ARFGAP1, PLPP4, UBE2L3, SLC35F2, NDST1, ATM, WDR72, TYMP, ZGPAT, ADGRG6, ZMYND8,
SINHCAF, FHDC1, ABCB1, ATP6V1E1, MAGEA4, HNMT, MAGEA12, UTY, NNMT, GRHPR, PGM5, ITPR2, TESK1, TMEM163, SLC37A4, FOSL1, AR, ERGIC2, PCSK7, OAS2, SNX8, ZC3H12C, NIBAN2, DBNDD1, GSTT2,
PKIA, CHST5, STK38L, DDX11L8, TMEM63A, HEATR1, RNF128, PIK3CD, TNC, MAGEA1, NPPC, DHRS2, GSTT2B, SLC35F1, ATP2B4, OAF, ENPP5, MED15, MAGEA9B, SH3BGRL3, DGCR2, DENND4C, DDTL, CMTM8, SH3BP1,
TOX2, MAD1L1, ZNF280B, GHR, IFIT3, TIMP3, GRAMD2B, PPM1F, ZDHHC16, MYO1D, TENM1, MAGEA3, ARHGDIA, UBE2L5, NOL6, DIDO1, TFAP2C, SQOR, UPF2, ANKRD1, TNFRSF12A, SOX8, PDLIM4, MTFP1, SH2D5,
PCNT, NLGN4Y, IFNGR2, GAPDH, CARHSP1, DDX11, RBM38, CHFR, DEPDC7, MYL9, LTBR, AP1B1, H2AX, SEPTIN4, THAP7, NCAPD3, OAS3, TRMU, THOC6, PBX4, MVP, TMEM74B, AMN1, NRM, CTPS2,
MAGEA11, FZD4, ROBO3, ZNF841, PLXDC2, ZNFX1, OGFR, MRE11, FANCG, LPXN, H2AJ, IFIT1B, PHLDB1, KIF24, DUSP4, DENND5B, KANK1, BICD1, DDT, GPR65, BIRC3, FAM89A, ATL3, LPCAT2, CELSR3,
CALD1, ETNK1, ERBB3, RNF125, SLAMF9, LAT, FXYD5, TMEM238, AMPH, NLGN4X, HMOX1, DYNC1H1, TYRO3, NUDT1, VCP, NOP2, TM7SF3, GOLT1B, KLHL42, RUSC2, MAGEA2, RNF182, NRP2, UCN2, CAMK1,
ZNF836, MELK, EXTL1, HIC2, H2AC20, ENPP4, ARMCX5, MAGEA2B, MAGEA10, FAT1, TLN1, RGS17, FABP7, ISG15, GLB1L2, EWSR1, TXNIP, ST3GAL4, GPSM3, SFI1, RESF1, NFX1, PTK6, ATOX1, EGLN1,
TRPV4, ANKFY1, AURKB, DENND2B, TNK2, BCAS3, PPP1R18, RPS19BP1, SLC39A4, ZNF652, PRKCZ, RBM47, ALG9, SLC4A3, INTS13, INKA2, UBASH3B, CHST6, LAMA5, DPAGT1, ST8SIA1, MAGEA9, DDX12P, VPS33A, NGFR,
CYGB, CCL20, PLEKHA5, PIEZO1, MGST1, AEBP2, DEF8, ZBTB40, G2E3, YDJC, MTAP, VPS26B, AHCTF1, CAVIN3, LYPD1, COMT, TAFA3, SLC16A6, TNFRSF1A, SMARCB1, S100A16, BTBD6, STMN3, DOCK10, SLC37A2,
SMTN, MOV10, MMP2, CBL, IFIT1, TPM2, PLEKHS1, FOXRED1, TAF4, MRAP2, HAUS2, CAPRIN2, NAV1, C2CD5, PPFIBP1, HYI, TMEM255B, BID, ADORA2B, SHISAL1, FHOD1, CPNE1, NCAPD2, CSPG4, DCTN3,
KRAS, NELFCD, HMGA2, SAMD4A, ADAM19, ZFHX3, EEF1A2, MT1X, EFNB2, PACSIN3, SPECC1, HNRNPU, MAGEA8, DYNC2H1

Gene list: PMC5294251-oncsis201688x19.xlsx-Vind-Par up-SYMBOL
Study: PMC5294251
